Bosentan
Homo sapiens, DSigDB

Evidence: approved drug, PubChem bioassay activity

Targets (2):
- EDNRA (endothelin receptor type A): IC50 0.0089 uM
- EDNRB (endothelin receptor type B)
